Organism: Homo sapiens
Source: ChIP-Atlas target genes
Method: ChIP-seq peaks within 1 kb of the transcription start site, averaged over public experiments; at most 1,000 genes are listed

Genes ranked by mean peak score (108):
- WDR74 (WD repeat domain 74)
- C12orf57 (chromosome 12 open reading frame 57)
- DNAJB4 (DnaJ heat shock protein family (Hsp40) member B4)
- H4C11 (H4 clustered histone 11)
- NPAS4 (neuronal PAS domain protein 4)
- POLDIP3 (DNA polymerase delta interacting protein 3)
- ZC3H10 (zinc finger CCCH-type containing 10)
- H2BC5 (H2B clustered histone 5)
- H1-4 (H1.4 linker histone, cluster member)
- H2BC4 (H2B clustered histone 4)
- H2AC6 (H2A clustered histone 6)
- H4C8 (H4 clustered histone 8)
- H1-2 (H1.2 linker histone, cluster member)
- SIRT4 (sirtuin 4)
- H4C5 (H4 clustered histone 5)
- H4C16 (H4 histone 16)
- H2BC8 (H2B clustered histone 8)
- H2AC8 (H2A clustered histone 8)
- H2BC11 (H2B clustered histone 11)
- H2AC11 (H2A clustered histone 11)
- H3C13 (H3 clustered histone 13)
- H2BC18 (H2B clustered histone 18)
- NAT10 (N-acetyltransferase 10)
- H4C6 (H4 clustered histone 6)
- H3C2 (H3 clustered histone 2)
- PDE4A (phosphodiesterase 4A)
- MSH4 (mutS homolog 4)
- H2AC16 (H2A clustered histone 16)
- H1-5 (H1.5 linker histone, cluster member)
- CD68 (CD68 molecule)
- GSTA4 (glutathione S-transferase alpha 4)
- H4C12 (H4 clustered histone 12)
- KRABD2 (KRAB domain containing 2)
- B3GALT4 (beta-1,3-galactosyltransferase 4)
- DNAJB14 (DnaJ heat shock protein family (Hsp40) member B14)
- SACK1E (scaffolding CK1 anchoring protein E)
- C18orf32 (chromosome 18 open reading frame 32)
- SNAPC5 (small nuclear RNA activating complex polypeptide 5)
- H3C15 (H3 clustered histone 15)
- H3C14 (H3 clustered histone 14)
- H2AC19 (H2A clustered histone 19)
- H2AC18 (H2A clustered histone 18)
- SCAMP3 (secretory carrier membrane protein 3)
- H4C9 (H4 clustered histone 9)
- CCDC97 (coiled-coil domain containing 97)
- H2BC12 (H2B clustered histone 12)
- H2AC12 (H2A clustered histone 12)
- PEX39 (peroxisomal biogenesis factor 39)
- DVL2 (dishevelled segment polarity protein 2)
- POU2F3 (POU class 2 homeobox 3)
- HTR5A (5-hydroxytryptamine receptor 5A)
- SUMF2 (sulfatase modifying factor 2)
- H2BC15 (H2B clustered histone 15)
- H2AC15 (H2A clustered histone 15)
- H3C11 (H3 clustered histone 11)
- H4C2 (H4 clustered histone 2)
- RAD23A (RAD23 nucleotide excision repair protein A)
- H1-3 (H1.3 linker histone, cluster member)
- H4C3 (H4 clustered histone 3)
- SCRIB (scribble planar cell polarity protein)
- H3C6 (H3 clustered histone 6)
- VEZF1 (vascular endothelial zinc finger 1)
- H4C4 (H4 clustered histone 4)
- POLG2 (DNA polymerase gamma 2, accessory subunit)
- SCFD1 (sec1 family domain containing 1)
- SETD5 (SET domain containing 5)
- TAF1D (TATA-box binding protein associated factor, RNA polymerase I subunit D)
- BKGD (beta-keto-L-gulonate decarboxylase)
- RNF225 (ring finger protein 225)
- H3C8 (H3 clustered histone 8)
- DAPK3 (death associated protein kinase 3)
- RPL36A-HNRNPH2 (RPL36A-HNRNPH2 readthrough)
- RPL36A (ribosomal protein L36a)
- BTK (Bruton tyrosine kinase)
- H2AC14 (H2A clustered histone 14)
- CHMP2A (charged multivesicular body protein 2A)
- H2BC21 (H2B clustered histone 21)
- H2AC20 (H2A clustered histone 20)
- H3C7 (H3 clustered histone 7)
- TTI2 (TELO2 interacting protein 2)
- RPF1 (ribosome production factor 1 homolog)
- H2BC9 (H2B clustered histone 9)
- ZNF34 (zinc finger protein 34)
- H4C13 (H4 clustered histone 13)
- CLPB (ClpB family mitochondrial disaggregase)
- BCLAF1 (BCL2 associated transcription factor 1)
- KDM4A (lysine demethylase 4A)
- MPV17 (mitochondrial inner membrane protein MPV17)
- CAP1 (cyclase associated actin cytoskeleton regulatory protein 1)
- CSKMT (citrate synthase lysine methyltransferase)
- C11orf98 (chromosome 11 open reading frame 98)
- SMN2 (survival of motor neuron 2, centromeric)
- SMN1 (survival of motor neuron 1, telomeric)
- MYL6 (myosin light chain 6)
- CPLX2 (complexin 2)
- ZBTB9 (zinc finger and BTB domain containing 9)
- CIRBP (cold inducible RNA binding protein)
- MPND (MPN domain containing)
- RPL41 (ribosomal protein L41)
- FAM53C (family with sequence similarity 53 member C)
- CDC25C (cell division cycle 25C)
- SYNRG (synergin gamma)
- POLD1 (DNA polymerase delta 1, catalytic subunit)
- TMEM230 (transmembrane protein 230)
- ABCF3 (ATP binding cassette subfamily F member 3)
- TLCD1 (TLC domain containing 1)
- AMOTL2 (angiomotin like 2)
- NRAS (NRAS proto-oncogene, GTPase)

Factor: ZNF425 (zinc finger protein 425)
